Francisella tularensis subsp. holarctica LVS: curated Gene Ontology annotations
Source: UniProt-GOA
Evidence codes: EXP inferred from experiment; ISS sequence or structural similarity

adhesion of symbiont to host cell (biological process, GO:0044650)
- tuf (Elongation factor Tu): involved in, EXP PMID:18789156

glycerol metabolic process (biological process, GO:0006071)
- glpK (Glycerol kinase): involved in, ISS

2-methylisocitrate dehydratase activity (molecular function, GO:0047456)
- acn (Aconitate hydratase A): enables, ISS

aconitate hydratase activity (molecular function, GO:0003994)
- acn: enables, ISS

glycerol kinase activity (molecular function, GO:0004370)
- glpK: enables, ISS

protein homodimerization activity (molecular function, GO:0042803)
- hemF (Oxygen-dependent coproporphyrinogen-III oxidase): enables, ISS
